Set: PMC10363146-41598 2023 38681 MOESM1 ESM.pdf-424-CSDA YBX3
Species: Homo sapiens
Database: Enrichr library Rummagene transcription factors
Study: PMC10363146
Set type: gene sets mined from supplementary tables of open-access papers
Resource: https://rummagene.com/

Genes (25):
MYO1F, DUSP14, CX3CL1, RNF122, IFNAR2, PRRX2, RAB35, RASSF5, IFITM1, LGALS1, FERMT3, SH3BGRL3, SPI1, HCK, NR0B1, IFNGR2, SRSF12, CTSZ, PRXL2C, IFITM3, CD80, NECTIN2, CRYGD, PYCR1, ARF6
